Organism: Homo sapiens
Source: miEAA, miRBase Seed family mature

microRNAs (2):
- hsa-miR-1343-5p
- hsa-miR-939-5p

microRNA set: GGGGAGC
